clinodactyly
Mus musculus, Mouse Genome Informatics, Mammalian Phenotype annotations of single-gene genotypes

abnormal lateral curvature of one or more digits towards or away from each other

Identifier: MP:0006253
Synonyms: bent digits
Parent terms: is a abnormal digit morphology

Genes whose perturbation gives this phenotype (7):
- Hoxa13 (homeobox A13): Hoxa13<tm1Ipc>/Hoxa13<tm1Ipc> PMID:8898214; Hoxa13<tm2Ipc>/Hoxa13<tm2Ipc> PMID:8898214
- Hoxd12 (homeobox D12): Hoxd12<m1Hsj>/Hoxd12<m1Hsj> PMID:19108020
- Myt1l (myelin transcription factor 1-like): Myt1l<em1Jdd>/Myt1l<+> PMID:34614421
- Npr3 (natriuretic peptide receptor 3): Npr3<lgj-3J>/Npr3<lgj-3J>
- Nsdhl (NAD(P) dependent steroid dehydrogenase-like): Nsdhl<Bpa-1H>/Nsdhl<+> PMID:4588955
- Pdgfrb (platelet derived growth factor receptor, beta polypeptide): Pdgfrb<b2b2903Clo>/Pdgfrb<b2b2903Clo>
- Tulp3 (TUB like protein 3): Tulp3<hhkr>/Tulp3<hhkr> PMID:19223390
